# E2F7 (E2F transcription factor 7) (part 2 of 3)

Organism: Homo sapiens
Source: GTRD 20.06
Method: at least one ChIP-seq meta-cluster of the factor in the promoter, -1000 to +100 bp from the transcription start site

Bound genes, continued:
ENSG00000258924, ENSG00000258957, ENSG00000258989, ENSG00000259053, ENSG00000259054, ENSG00000259066, ENSG00000259088, ENSG00000259164, ENSG00000259171, ENSG00000259215, ENSG00000259269, ENSG00000259279, ENSG00000259316, ENSG00000259348, ENSG00000259349, ENSG00000259380, ENSG00000259461, ENSG00000259467, ENSG00000259474, ENSG00000259498, ENSG00000259522, ENSG00000259595, ENSG00000259687, ENSG00000259826, ENSG00000259827,
ENSG00000259867, ENSG00000259953, ENSG00000260000, ENSG00000260101, ENSG00000260219, ENSG00000260233, ENSG00000260342, ENSG00000260352, ENSG00000260455, ENSG00000260475, ENSG00000260493, ENSG00000260498, ENSG00000260519, ENSG00000260608, ENSG00000260650, ENSG00000260669, ENSG00000260774, ENSG00000260778, ENSG00000260806, ENSG00000260874, ENSG00000260927, ENSG00000261067, ENSG00000261215, ENSG00000261227, ENSG00000261423,
ENSG00000261427, ENSG00000261431, ENSG00000261553, ENSG00000261717, ENSG00000261759, ENSG00000261832, ENSG00000261886, ENSG00000262001, ENSG00000262097, ENSG00000262099, ENSG00000262302, ENSG00000262304, ENSG00000262481, ENSG00000262633, ENSG00000262879, ENSG00000263020, ENSG00000263293, ENSG00000263370, ENSG00000263809, ENSG00000264187, ENSG00000264538, ENSG00000264545, ENSG00000264772, ENSG00000264920, ENSG00000265008,
ENSG00000265342, ENSG00000265818, ENSG00000266304, ENSG00000266373, ENSG00000266824, ENSG00000266904, ENSG00000266929, ENSG00000266969, ENSG00000267001, ENSG00000267047, ENSG00000267059, ENSG00000267120, ENSG00000267147, ENSG00000267261, ENSG00000267280, ENSG00000267314, ENSG00000267321, ENSG00000267322, ENSG00000267334, ENSG00000267360, ENSG00000267416, ENSG00000267530, ENSG00000267532, ENSG00000267598, ENSG00000267604,
ENSG00000267737, ENSG00000267740, ENSG00000267827, ENSG00000268364, ENSG00000268400, ENSG00000268784, ENSG00000268790, ENSG00000268858, ENSG00000268870, ENSG00000269014, ENSG00000269019, ENSG00000269038, ENSG00000269054, ENSG00000269476, ENSG00000269921, ENSG00000269961, ENSG00000269968, ENSG00000270069, ENSG00000270084, ENSG00000270136, ENSG00000270177, ENSG00000270316, ENSG00000270504, ENSG00000270761, ENSG00000270874,
ENSG00000271002, ENSG00000271040, ENSG00000271361, ENSG00000271430, ENSG00000271680, ENSG00000271853, ENSG00000271855, ENSG00000271888, ENSG00000271918, ENSG00000271991, ENSG00000272086, ENSG00000272145, ENSG00000272146, ENSG00000272162, ENSG00000272170, ENSG00000272192, ENSG00000272195, ENSG00000272269, ENSG00000272273, ENSG00000272277, ENSG00000272446, ENSG00000272459, ENSG00000272523, ENSG00000272524, ENSG00000272556,
ENSG00000272562, ENSG00000272617, ENSG00000272645, ENSG00000272662, ENSG00000272677, ENSG00000272679, ENSG00000272721, ENSG00000272734, ENSG00000272752, ENSG00000272762, ENSG00000272772, ENSG00000272822, ENSG00000272853, ENSG00000272869, ENSG00000272888, ENSG00000272896, ENSG00000273015, ENSG00000273062, ENSG00000273129, ENSG00000273155, ENSG00000273184, ENSG00000273217, ENSG00000273249, ENSG00000273270, ENSG00000273272,
ENSG00000273345, ENSG00000273537, ENSG00000273571, ENSG00000273596, ENSG00000273654, ENSG00000273674, ENSG00000273734, ENSG00000274259, ENSG00000274322, ENSG00000274430, ENSG00000274760, ENSG00000274798, ENSG00000274845, ENSG00000275198, ENSG00000275294, ENSG00000275559, ENSG00000275674, ENSG00000275839, ENSG00000276089, ENSG00000276107, ENSG00000276784, ENSG00000276991, ENSG00000277108, ENSG00000277444, ENSG00000277466,
ENSG00000277599, ENSG00000277602, ENSG00000277830, ENSG00000277922, ENSG00000277981, ENSG00000278013, ENSG00000278050, ENSG00000278144, ENSG00000278217, ENSG00000278863, ENSG00000278893, ENSG00000278997, ENSG00000278999, ENSG00000279048, ENSG00000279069, ENSG00000279114, ENSG00000279140, ENSG00000279161, ENSG00000279235, ENSG00000279259, ENSG00000279283, ENSG00000279306, ENSG00000279320, ENSG00000279362, ENSG00000279407,
ENSG00000279430, ENSG00000279539, ENSG00000279576, ENSG00000279584, ENSG00000279602, ENSG00000279613, ENSG00000279641, ENSG00000279673, ENSG00000279742, ENSG00000279753, ENSG00000279806, ENSG00000279865, ENSG00000279901, ENSG00000279925, ENSG00000280050, ENSG00000280129, ENSG00000280155, ENSG00000280161, ENSG00000280187, ENSG00000280277, ENSG00000280326, ENSG00000280331, ENSG00000280333, ENSG00000280426, ENSG00000280440,
ENSG00000280530, ENSG00000280607, ENSG00000280671, ENSG00000280717, ENSG00000280734, ENSG00000280852, ENSG00000280893, ENSG00000280987, ENSG00000281010, ENSG00000281162, ENSG00000281311, ENSG00000281348, ENSG00000282527, ENSG00000282682, ENSG00000282827, ENSG00000282996, ENSG00000283108, ENSG00000283156, ENSG00000283189, ENSG00000283299, ENSG00000283321, ENSG00000283352, ENSG00000283549, ENSG00000283563, ENSG00000283635,
ENTPD1-AS1, ENTPD6, ENTR1, ENTREP3, ENY2, EOLA1, EOLA1-DT, EP300, EP300-AS1, EPAS1, EPB41L2, EPB41L4A, EPB41L5, EPCIP-AS1, EPHA1, EPHA4, EPHB3, EPHB4, EPM2A-DT, EPM2AIP1, EPN1, EPS15L1, EPS8, ERAP1, ERBIN,
ERCC1, ERCC5, ERCC6L2, ERCC6L2-AS1, ERF, ERG, ERGIC1, ERGIC3, ERH, ERI1, ERI2, ERICH1, ERLIN1, ERMARD, ERMP1, ERO1B, ERP29, ERRFI1, ERVE-5, ESD, ESF1, ESM1, ESR2, ESRP2, ESYT1,
ETAA1, ETF1, ETFA, ETFBKMT, ETFDH, ETFRF1, ETNK1-DT, ETS1, ETS2, ETV1, ETV2, ETV4, ETV6, EVA1C, EVI5L, EWSR1, EXD1, EXD2, EXD3, EXO1, EXOC1, EXOC4, EXOC6B, EXOC8, EXOSC2,
EXOSC3, EXOSC5, EXOSC6, EXOSC8, EXOSC9, EXT1, EXTL2, EXTL3, EYA3, EYS, EZH1, EZH2, EZR, F2RL2, FAAP100, FAAP20, FAAP24, FABP3, FADS1, FADS2, FAF1, FAF2, FAIM, FAIM2, FAM107B,
FAM110A, FAM111A, FAM111B, FAM117A, FAM117B, FAM120A, FAM120AOS, FAM131B-AS2, FAM135A, FAM13A, FAM13B, FAM149B1, FAM161A, FAM162A, FAM167A, FAM168A, FAM174B, FAM185A, FAM186A, FAM187A, FAM193A, FAM193B, FAM204A, FAM216A, FAM220A,
FAM222A, FAM227A, FAM228B, FAM53B, FAM76A, FAM76B, FAM86C1P, FAM89B, FAM8A1, FANCA, FANCB, FANCD2, FANCE, FANCG, FANCI, FANCL, FANCM, FANK1, FANK1-AS1, FAP, FARS2-AS2, FARSA, FAS, FASTK, FASTKD2,
FASTKD4, FAT1, FBF1, FBLN7, FBN1, FBN1-DT, FBN2, FBRS, FBXL12, FBXL13, FBXL14, FBXL19, FBXL20, FBXL3, FBXL5, FBXL8, FBXO11, FBXO15, FBXO22, FBXO24, FBXO28, FBXO30, FBXO31, FBXO33, FBXO34,
FBXO34-AS1, FBXO36, FBXO38, FBXO4, FBXO45, FBXO46, FBXO5, FBXW7, FBXW8, FBXW9, FCF1, FCGRT, FCHSD2, FCRLA, FCRLB, FCSK, FDFT1, FDPS, FDXACB1, FDXR, FEM1A, FEM1B, FEM1C, FEN1, FENDRR,
FER, FERMT1, FEZ2, FGD4, FGD5-AS1, FGF1, FGF14-AS2, FGF14-IT1, FGF5, FGF8, FGFR1OP2, FGFR4, FGGY, FHL1, FHL1P1, FHL2, FHOD1, FHOD3, FIBP, FICD, FIG4, FIRRM, FIS1, FIZ1, FJX1,
FKBP10, FKBP15, FKBP1A, FKBP3, FKBP5, FKBP8, FKBPL, FLAD1, FLCN, FLJ42393, FLNA, FLNC-AS1, FLOT1, FLVCR2, FMC1, FMC1-LUC7L2, FMN2, FMNL3, FMO4, FMO5, FN1, FNBP1, FNDC3A, FNIP1, FNTA,
FNTB, FO704657.1, FOCAD, FOS, FOSB, FOSL1, FOSL2, FOXD1, FOXF1, FOXK2, FOXL1, FOXM1, FOXN2, FOXN3, FOXN3-AS1, FOXO3, FOXP2, FOXRED1, FPGT, FPGT-TNNI3K, FRA10AC1, FRAT1, FRAT2, FRG1, FRG1-DT,
FRG1HP, FRMD4A, FRMD5, FRMD6, FRRS1, FRS2, FSCN1, FSD1L, FSIP1, FSTL4, FTH1, FTO, FTX, FUBP1, FUCA2, FUS, FUT4, FUZ, FXR1, FXR2, FXYD3, FYCO1, FYRD1, FZD1, FZR1,
G0S2, G2E3, G3BP1, G3BP2, G6PC3, G6PD, GAA, GAB1, GABARAP, GABARAPL1, GABPA, GABPB1, GABPB2, GABRE, GADD45A, GALE, GALK2, GALM, GALNS, GALNT10, GALNT12, GALNT15, GALNT3, GALNT5, GALNT6,
GAN, GANC, GAPDH, GAPLINC, GARIN5A, GARNL3, GARS1, GART, GAS5, GAS6, GATAD2A, GATAD2B, GATM, GBA1, GBA1LP, GBA2, GBE1, GBF1, GCA, GCC2, GCDH, GCLC, GCLM, GCN1, GDA,
GDF15, GDF9, GDPD4, GEMIN4, GEMIN6, GEMIN8, GET3, GET4, GFI1B, GFM2, GFPT2, GGA1, GGA2, GGA3, GGCT, GGN, GGNBP2, GGPS1, GHDC, GHRHR, GID4, GID8, GIHCG, GINM1, GINS1,
GINS2, GINS3, GINS4, GIPC1, GIPC2, GIT2, GJB3, GK, GLA, GLB1, GLCCI1, GLCE, GLDN, GLI3, GLI4, GLIS3, GLO1, GLOD4, GLRX, GLRX2, GLRX5, GLT8D1, GLUL, GLYCTK, GMCL1,
GMDS, GMFB, GMNN, GMPPA, GMPPB, GMPR2, GNA15-DT, GNAI2, GNAI3, GNAS, GNB2, GNG2, GNG5, GNL1, GNL3L, GNPDA1, GNS, GOLGA1, GOLGA3, GOLGA5, GOLGB1, GOLPH3, GOLPH3L, GOLT1B, GON7,
GOPC, GORAB, GORAB-AS1, GORASP2, GOSR2, GPAA1, GPALPP1, GPAM, GPANK1, GPATCH3, GPATCH4, GPATCH8, GPBP1, GPBP1L1, GPC1, GPC2, GPC6, GPD2, GPER1, GPHRB, GPN1, GPN3, GPR107, GPR137, GPR137C,
GPR146, GPR155, GPR157, GPR162, GPR176, GPR176-DT, GPR180, GPR19, GPR20, GPR3, GPR39, GPR63, GPRC5B, GPRC5D-AS1, GPSM3, GPX4, GPX8, GRAMD1A, GRB2, GRB7, GREM2, GRIPAP1, GRK4, GRK6, GRN,
GRPEL2, GSE1, GSE1-AS1, GSK3A, GSK3B, GSK3B-DT, GSR, GSTA4, GSTCD, GSTM4, GSTO1, GTF2A1, GTF2A1-AS1, GTF2A2, GTF2B, GTF2F2, GTF2H1, GTF2H4, GTF2IP12, GTF2IRD1P1, GTF3C1, GTF3C2, GTF3C2-AS2, GTF3C3, GTF3C5,
GTF3C6, GTPBP1, GTPBP2, GTPBP3, GTPBP4, GTPBP6, GTPBP8, GTSE1, GTSE1-DT, GUF1, GUK1, GULP1, GUSB, GUSBP1, GVQW3, GYG1, GYS1, GZF1, H1-9P, H2AC11, H2AC12, H2AC14, H2AC15, H2AC16, H2AC17,
H2AC21, H2AC6, H2AX, H2AZ2, H2AZ2-DT, H2BC11, H2BC12, H2BC14, H2BC15, H2BC16P, H2BC17, H2BC21, H2BC4, H2BC5, H2BC9, H3-3A, H3-3B, H3C11, H3C12, H3C4, H3C7, H4C1, H4C11, H4C13, H4C16,
H4C2, H4C3, H4C4, H4C5, H4C6, H4C8, H6PD, HACD2, HACD3, HACL1, HACL2, HADHA, HADHB, HAGH, HAPSTR1, HARS1, HARS2, HAS2, HASPIN, HAT1, HAUS2, HAUS4, HAUS5, HAUS5-DT, HAUS6,
HAUS8, HAX1, HBP1, HCFC1, HCFC1R1, HCG15, HCG20, HCG25, HCN3, HDAC2, HDAC3, HDAC4, HDAC4-AS1, HDAC5, HDAC6, HDAC7, HDAC9, HDGF, HDGFL2, HDLBP, HEATR6, HEBP1, HECTD1, HECTD2, HECTD4,
HECW1, HECW2, HELB, HELLS, HELQ, HEMGN, HEMK1, HEMK2, HENMT1, HERC4, HERC5, HERPUD2, HERPUD2-AS1, HES1, HES2, HEXIM1, HEXIM2, HGH1, HGS, HGSNAT, HHAT, HIBADH, HIBCH, HIF1A, HIF1AN,
HIF3A, HILPDA, HILPDA-AS1, HINFP, HINT1, HINT2, HINT3, HIP1, HIRA, HIRIP3, HIST1H3B, HIVEP2, HJURP, HLA-DMA, HLTF, HM13, HM13-AS1, HMBOX1, HMBS, HMCES, HMG20B, HMGA1, HMGA2, HMGB1, HMGB2,
HMGB3P22, HMGCR, HMGN1P15, HMGN2, HMGN4, HMGN5, HMOX2, HMX3, HNRNPA0, HNRNPA1, HNRNPA2B1, HNRNPAB, HNRNPC, HNRNPD, HNRNPDL, HNRNPF, HNRNPH1, HNRNPH2, HNRNPH3, HNRNPK, HNRNPL, HNRNPLL, HNRNPM, HNRNPR, HNRNPU,
HNRNPUL1, HNRNPUL2, HNRNPUL2-BSCL2, HOMER1, HOMER3, HOMEZ, HOOK1, HOOK2, HOXA11-AS, HOXA4, HOXA5, HOXA9, HOXB-AS1, HOXB-AS3, HOXB2, HOXB3, HOXB7, HPS1, HPS5, HRAS, HRCT1, HRH1, HROB, HSCB, HSD11B1,
HSD11B1-AS1, HSD11B2, HSD17B12, HSD17B6, HSD17B7, HSD52, HSDL2, HSF1, HSF2, HSP90AA1, HSP90AB1, HSP90B1, HSPA13, HSPA14, HSPA1A, HSPA2, HSPA2-AS1, HSPA8, HSPA9, HSPB1, HSPB2, HSPB2-C11orf52, HSPB6, HSPB9, HSPBAP1,
HSPBP1, HSPD1, HSPE1, HSPE1-MOB4, HSPH1, HTATSF1, HTRA2, HTT, HTT-AS, HUWE1, HYAL2, HYCC1, HYOU1, IAH1, IARS1, IBA57, IBA57-DT, ICE1, ICE2, ICMT, ICMT-DT, ID2, ID2-AS1, ID3, IDH1,
IDH1-AS1, IDH3B, IDI1, IER2, IER3, IFI16, IFIH1, IFIT1, IFITM2, IFITM3, IFNAR1, IFRD1, IFRD2, IFT122, IFT25, IFT38, IFT46, IFT56, IFT70A, IFT70B, IFT80, IFT88, IGF1R, IGF2BP2, IGF2BP3,
IGFBP5, IGFLR1, IGHMBP2, IGSF9, IK, IKBKB, IKBKB-DT, IKBKE, IKBKG, IKZF3, IKZF4, IKZF5, IL15, IL15RA, IL17RB, IL17RC, IL1R1, IL20RA, IL21R, IL21R-AS1, IL23A, IL31RA, IL32, IL40, IL4I1,
IL4R, IL5, IL6R, ILF2, ILF3, ILF3-DT, ILK, ILKAP, IMMP2L, IMMT, IMP3, IMP4, IMPACT, IMPDH2, INAFM1, INCA1, INCENP, ING1, ING2, ING2-DT, ING3, ING4, ING5, INHBA, INHBE,
INIP, INKA2, INMT, INMT-MINDY4, INO80, INO80B, INO80B-WBP1, INO80E, INPP5K, INPPL1, INSIG2, INSR, INTS10, INTS12, INTS13, INTS14, INTS3, INTS4, INTS5, INTS6, INTS6-AS1, INTS7, INTS9, IP6K1, IP6K2,
IPO11, IPO4, IPO5, IPO7, IPO8, IPO9, IPO9-AS1, IQCB1, IQCC, IQCH, IQCH-AS1, IQCN, IQGAP2, IQSEC1, IREB2, IRF1, IRF2, IRF2-DT, IRF2BP1, IRF2BP2, IRF2BPL, IRF3, IRF7, IRGQ, IRS1,
IRS2, ISG15, ISG20, ISG20L2, ISLR2, ISOC2, IST1, ISY1, ISY1-RAB43, ITFG2, ITGA1, ITGA10, ITGA5, ITGA7, ITGAE, ITGAV, ITGB1, ITGB1-DT, ITGB3BP, ITGB5, ITGB8, ITPR1, ITPRIPL2, ITSN1, IWS1,
JADE1, JAG1, JAKMIP2-AS1, JAM3, JARID2, JKAMP, JMJD1C, JMJD6, JMJD7, JMJD7-PLA2G4B, JOSD2, JPT1, JPX, JUND, JUP, KALRN, KANK1, KANSL1L, KANSL2, KANSL3, KARS1, KASH5, KAT2A, KAT5, KAT6B,
KAT7, KATNAL1, KATNB1, KATNBL1, KATNIP, KAZALD1, KAZALD1-DT, KAZN, KBTBD4, KBTBD6, KBTBD6-DT, KCNAB2, KCNC3, KCNH4, KCNIP2, KCNIP2-AS1, KCNJ11, KCNJ8, KCNK1, KCNK5, KCNQ1OT1, KCTD1, KCTD11, KCTD16, KCTD2,
KCTD21, KCTD3, KCTD5, KCTD6, KCTD7, KCTD9, KDM1A, KDM2A, KDM3A, KDM3B, KDM4A, KDM4C, KDM5B, KDM5C, KDM6B, KDM8, KDSR, KEAP1, KHDC4, KHDRBS1, KHK, KHSRP, KIAA0319L, KIAA0586, KIAA0753,
KIAA0825, KIAA0930, KIAA1191, KIAA1217, KIAA1328, KIAA1586, KIAA1755, KIAA1958, KIAA2012, KIAA2013, KIDINS220, KIF13B, KIF17, KIF18A, KIF18B, KIF1B, KIF1C, KIF23, KIF23-AS1, KIF26A, KIF2A, KIF2C, KIF3A, KIF9, KIFBP,
KIFC1, KIFC2, KIFC3, KITLG, KLF1, KLF10, KLF11, KLF13, KLF16, KLF5, KLF6, KLF7, KLHDC10, KLHDC3, KLHDC4, KLHL12, KLHL18, KLHL20, KLHL21, KLHL26, KLHL28, KLHL33, KLHL38, KLHL42, KLHL5,
KLHL7, KLRD1, KLRG1, KMT2A, KMT2E, KMT5A, KMT5C, KNL1, KNSTRN, KNTC1, KPNA3, KPNA6, KPNB1, KPNB1-DT, KRABD2, KRAS, KRCC1, KRR1, KRT15, KRT7, KRT8, KRT80, KRTAP1-5, KRTAP2-3, KRTAP2-4,
KRTAP4-6, KRTCAP2, KSR1, KXD1, L2HGDH, L3HYPDH, L3MBTL2, LACC1, LAD1, LAMA2, LAMA3, LAMA4, LAMB2, LAMC1, LAMP1, LAMTOR1, LAMTOR3, LAMTOR4, LANCL2, LAP3, LAPTM4A, LARP1, LARP4, LARP7, LARS2,
LASP1, LAT2, LATS2, LBH, LBR, LCA5, LCA5L, LCMT1, LCMT1-AS1, LCMT2, LCORL, LCTL, LDB1, LDB2, LDC1P, LDHA, LDHB, LDLR, LEMD2, LEMD3, LENG1, LENG8, LEO1, LETM1, LETM2,
LETMD1, LGALS1, LGALS3, LGALS3BP, LGALS8, LIAS, LIFR, LIG1, LIG4, LIMA1, LIMD1, LIMS1, LIN37, LIN52, LIN54, LINC-PINT, LINC00161, LINC00471, LINC00513, LINC00543, LINC00547, LINC00570, LINC00574, LINC00620, LINC00667,
LINC00680, LINC00687, LINC00706, LINC00853, LINC00886, LINC00910, LINC00922, LINC00973, LINC01011, LINC01013, LINC01089, LINC01091, LINC01111, LINC01126, LINC01132, LINC01144, LINC01270, LINC01275, LINC01287, LINC01291, LINC01350, LINC01392, LINC01409, LINC01483, LINC01497,
LINC01513, LINC01569, LINC01572, LINC01585, LINC01623, LINC01625, LINC01730, LINC01775, LINC01776, LINC01778, LINC01852, LINC01914, LINC01915, LINC01970, LINC02015, LINC02026, LINC02029, LINC02098, LINC02104, LINC02112, LINC02166, LINC02202, LINC02288, LINC02361, LINC02387,
LINC02412, LINC02449, LINC02453, LINC02458, LINC02482, LINC02535, LINC02609, LINC02615, LINC02643, LINC02709, LINC02739, LINC02777, LINC02803, LINC02843, LINC02846, LINC02901, LINC02909, LINC02958, LINC02983, LINC02985, LINC03009, LINC03017, LINC03052, LINC03064, LINC03143,
LINC03235, LINS1, LIPC-AS1, LIPT1, LIX1L-AS1, LMAN1, LMAN2, LMBR1, LMBR1L, LMBRD1, LMBRD2, LMCD1, LMF1, LMF2, LMLN, LMNA, LMNB1, LMNB1-DT, LMO1, LMOD1, LNC-LBCS, LNCATV, LNCMB1, LNCOC1, LNPEP,
LNX1, LOC100130612, LOC100287808, LOC100419318, LOC100422399, LOC100505942, LOC100506235, LOC100507250, LOC100652758, LOC100996437, LOC101927269, LOC101927572, LOC101927588, LOC101927608, LOC101927609, LOC101927661, LOC101927687, LOC101927702, LOC101928053, LOC101928188, LOC101928295, LOC101928417, LOC101928450, LOC101928796, LOC101928924,
LOC101928994, LOC101929470, LOC101929494, LOC101929536, LOC102723690, LOC102723834, LOC105369167, LOC105369187, LOC105369558, LOC105369728, LOC105369885, LOC105369908, LOC105370532, LOC105370777, LOC105370921, LOC105371062, LOC105371083, LOC105372430, LOC105372753, LOC105372988, LOC105373496, LOC105376892, LOC105378482, LOC107984643, LOC107985020,
LOC107986494, LOC112268136, LOC122526780, LOC124900179, LOC124900193, LOC124900217, LOC124900268, LOC124900275, LOC124900339, LOC124900414, LOC124900439, LOC124901355, LOC124901619, LOC124902629, LOC124902769, LOC124903031, LOC124903420, LOC124903667, LOC124903852, LOC124904154, LOC124904332, LOC124904535, LOC124904695, LOC124904795, LOC124904890,
LOC124904917, LOC124905067, LOC124906892, LOC127814295, LOC730098, LOC791091, LONP1, LONP2, LONRF1, LOX, LOXL1, LOXL1-AS1, LOXL3, LPAR1, LPCAT3, LPIN3, LPP, LPXN, LRBA, LRCH3, LRCH4, LRIG1, LRIG3, LRIG3-DT, LRP10,
LRP2BP, LRP6, LRPPRC, LRR1, LRRC1, LRRC2-AS1, LRRC23, LRRC28, LRRC37A5P, LRRC4, LRRC40, LRRC41, LRRC42, LRRC45, LRRC46, LRRC47, LRRC49, LRRC51, LRRC56, LRRC57, LRRC59, LRRC8A, LRRCC1, LRRFIP2, LRRIQ3,
LSG1, LSM14B, LSM4, LSMEM1, LSR, LTA4H, LTAP1, LTBP1, LTBP4, LTN1, LUC7L2, LUC7L3, LUM, LURAP1L-AS1, LY6G5C, LY6K, LYPD6, LYPLA2, LYRM1, LYRM4, LYSET, LYSMD1, LYSMD4, LYST, LZTFL1,
LZTR1, LZTS2, M6PR, MAB21L3, MACF1, MACIR, MACO1, MACROD2, MACROH2A2, MAD1L1, MAD2L1BP, MADCAM1, MADD, MAEA, MAFG, MAFK, MAGEF1, MAGI1, MAGI2, MAGI2-AS3, MAGI3, MAGOH, MAGT1, MAIP1, MAK,
MAK16, MALAT1, MALSU1, MAMSTR, MAN2C1, MANCR, MAOA, MAP1LC3B, MAP2K1, MAP2K2, MAP2K7, MAP3K11, MAP3K14, MAP3K2, MAP3K2-DT, MAP3K20, MAP3K3, MAP3K6, MAP3K7, MAP3K7CL, MAP4K1, MAP4K1-AS1, MAP4K3, MAP7, MAPDA,
MAPK10, MAPK13, MAPK14, MAPK1IP1L, MAPK3, MAPK6, MAPK6-DT, MAPKAPK3, MAPKAPK5, MAPKAPK5-AS1, MAPKBP1, MAPRE2, MARCHF3, MARCHF6, MARCHF6-DT, MARCHF7, MARCHF8, MARCKS, MARK2, MARK3, MARS2, MARVELD3, MASCRNA, MASP1, MAST2,
MAST4, MASTL, MAT2A, MAT2B, MATCAP1, MATCAP2, MATN1-AS1, MATR3, MAZ, MB, MBD3, MBD5, MBD6, MBIP, MBNL1, MBOAT7, MBTD1, MBTPS1, MCAM, MCC, MCCC1, MCCC2, MCFD2, MCL1, MCM10,
MCM2, MCM3, MCM4, MCM5, MCM6, MCM7, MCM8, MCMBP, MCMDC2, MCOLN1, MCTP1, MDC1, MDH1, MDH1B, MDH2, MDK, MDM2, MDM4, MDP1, ME3, MEA1, MEAF6, MECP2, MED1, MED15,
MED16, MED17, MED20, MED21, MED22, MED23, MED24, MED25, MED26, MED28, MED29, MED9, MEF2A, MEF2C, MEF2C-AS1, MEF2D, MEGF8, MEGF9, MEIS1, MEMO1, MEN1, MEPCE, MET, Metazoa_SRP, METRN,
METRNL, METTL1, METTL14, METTL14-DT, METTL15, METTL18, METTL23, METTL25, METTL25B, METTL2A, METTL2B, METTL3, METTL4, METTL8, METTL9, MEX3A, MEX3B, MEX3C, MEX3D, MFAP1, MFAP2, MFAP4, MFN1, MFN2, MFSD1,
MFSD11, MFSD6, MGA, MGAT1, MGAT5B, MGLL, MGME1, MGRN1, MGST3, MIA3, MIATNB, MICA, MICAL2, MICAL3, MICALL1, MICOS10, MICOS10-DT, MICU1, MID1IP1, MIDEAS, MIDN, MIEF1, MIER1, MIF, MIGA1,
MIGA2, MINCR, MINDY2, MINDY2-DT, MIPEP, MIR100HG, MIR1249, MIR1273C, MIR1284, MIR1288, MIR130AHG, MIR1538, MIR155HG, MIR191, MIR193BHG, MIR194-2HG, MIR199A1, MIR199A2, MIR199B, MIR2113HG, MIR22HG, MIR3124, MIR3143, MIR3154, MIR3180-5,
MIR3188, MIR3189, MIR34AHG, MIR3613, MIR3661, MIR3681HG, MIR370, MIR378D2HG, MIR3912, MIR3913-1, MIR3926-2, MIR4289, MIR4425, MIR4435-2, MIR4441, MIR4453HG, MIR4458HG, MIR4479, MIR4492, MIR449C, MIR4519, MIR4665, MIR4696, MIR4727, MIR4733HG,
MIR4734, MIR4754, MIR4757, MIR4783, MIR4999, MIR5087, MIR5188, MIR548AL, MIR5588, MIR584, MIR6089, MIR6124, MIR6508, MIR6512, MIR6821, MIR6853, MIR7111, MIR762HG, MIR7845, MIR8070, MIR933, MIRLET7I, MIRLET7IHG, MIS12, MIS18A,
MIS18BP1, MISO1, MISP3, MITF, MIX23, MKI67, MKKS, MKNK1, MKRN1, MKRN2, MKS1, MLEC, MLF2, MLH1, MLLT3, MMAB, MMACHC, MMP14, MMP16, MMP19, MMS22L, MMUT, MND1, MNMIP1, MNS1,
MNT, MNX1, MOB1A, MOCS2, MOCS2-DT, MOCS3, MOK, MON1B, MORC2, MORC3, MORF4L1, MORF4L2, MORN1, MOSPD2, MOSPD3, MOV10, MOV10L1, MPC2, MPDU1, MPDU1-AS1, MPDZ, MPLKIP, MPP3, MPRIP, MPV17,
MPV17L2, MRC2, MRE11, MRFAP1, MRFAP1L2, MRGPRF, MRM1, MRM2, MRM3, MRNIP, MRNIP-DT, MROH7, MROH7-TTC4, MRPL10, MRPL16, MRPL18, MRPL19, MRPL21, MRPL24, MRPL27, MRPL3, MRPL33, MRPL34, MRPL35, MRPL38,
MRPL40, MRPL45, MRPL46, MRPL47, MRPL52, MRPL53, MRPL57, MRPS10, MRPS11, MRPS12, MRPS14, MRPS15, MRPS16, MRPS17, MRPS18B, MRPS18C, MRPS21, MRPS22, MRPS23, MRPS24, MRPS25, MRPS26, MRPS27, MRPS28, MRPS31,
MRPS31P5, MRPS7, MRPS9, MRTFA, MRTFB, MSANTD3, MSANTD4, MSH2, MSH3, MSH4, MSH5, MSH5-SAPCD1, MSH6, MSL1, MSL2, MSMO1, MSRB2, MSTO1, MT1E, MT1F, MT1G, MT1X, MT2A, MTA3, MTAP,
MTARC2, MTERF3, MTERF4, MTF1, MTF2, MTFR1, MTFR2, MTG1, MTHFD1, MTHFD1L, MTHFD2, MTHFD2L, MTHFR, MTMR4, MTMR7, MTOR, MTPN, MTR, MTRF1L, MTUS1, MTX1, MTX2, MUC1, MUC12-AS1, MUC13,
MUC3A, MUL1, MUS81, MUTYH, MVD, MVK, MVP, MX1, MXD3, MXI1, MXRA7, MXRA8, MYADM, MYB, MYBL2, MYC, MYCBP2, MYCL, MYCN, MYD88, MYEOV, MYG1, MYH9, MYH9-DT, MYL12-AS1,
MYL12A, MYL12B, MYL6, MYL6B, MYL6B-AS1, MYLIP, MYO10, MYO15B, MYO19, MYO1B, MYO5C, MYO9B, MYOF, MYOM1, MZF1, MZT1, MZT2A, MZT2B, N4BP1, N4BP2, NAA15, NAA16, NAA25, NAA35, NAA38,
NAA50, NAALADL2, NAB2, NABP1, NABP2, NACA4P, NADK, NADK2, NAE1, NAGK, NAGLU, NAMPT, NAMPT-AS1, NANP, NAP1L1, NAP1L4, NAPRT, NARF, NARF-AS2, NASP, NAT1, NAT10, NAV2, NAV3, NBEAL1,
NBEAL2, NBN, NBR2, NCAPD3, NCAPG, NCAPG2, NCAPH2, NCBP1, NCBP2, NCBP2AS2, NCBP3, NCDN, NCEH1, NCKAP5, NCKAP5L, NCLN, NCOA2, NCOA3, NCOA6, NCOA7, NCOR1, NCOR2, NCR3LG1, NDC80, NDEL1,
NDFIP2, NDFIP2-AS1, NDRG1, NDRG2, NDRG4, NDST1, NDUFA11, NDUFA2, NDUFAF1, NDUFAF3, NDUFAF4, NDUFAF5, NDUFAF6, NDUFAF8, NDUFB1, NDUFB11, NDUFB2, NDUFB5, NDUFB6, NDUFB7, NDUFB8, NDUFC1, NDUFC2, NDUFC2-KCTD14, NDUFS1,
NDUFS2, NDUFS3, NDUFS5, NDUFV1, NDUFV1-DT, NDUFV2, NDUFV3, NEAT1, NEBL, NECAP1, NEDD1, NEDD4, NEDD8, NEDD8-MDP1, NEIL2, NEIL3, NEK8, NELFA, NELFB, NELFE, NEMF, NEMP1, NEMP2, NEMP2-DT, NEO1,
NEPRO-AS1, NET1, NEU1, NEURL1-AS1, NEURL1B, NEURL2, NEURL4, NEXN, NF1, NF2, NFATC1, NFATC2IP, NFATC4, NFE2L1, NFE2L1-DT, NFE2L2, NFE2L3, NFIA, NFIC, NFIX, NFKBIA, NFKBIB, NFKBID, NFKBIL1, NFKBIZ,
NFRKB, NFS1, NFX1, NFXL1, NFYA, NFYC, NGDN, NGEF, NGLY1, NGRN, NHEJ1, NHLRC1, NHLRC2, NHLRC3, NHP2, NIBAN1, NIBAN2, NICN1, NIFK, NIN, NIP7, NIPA1, NKIRAS1, NKRF, NLGN1,
NLGN2, NLN, NLRC4, NLRP1, NLRP10, NLRP14, NMD3, NME1, NME1-NME2, NME6, NME7, NMNAT3, NMRAL1, NMT1, NNMT, NNT, NOB1, NOC3L, NOC4L, NOG, NOL12, NOL3, NOL8, NOL9, NOLC1,
NONO, NOP14, NOP16, NOP53, NOP58, NOP9, NOPCHAP1, NORAD, NOXO1, NPAS2, NPAT, NPHP3, NPHP3-ACAD11, NPL, NPLOC4, NPM1, NPRL3, NPTN, NPW, NQO1, NQO1-DT, NQO2, NQO2-AS1, NR1D1, NR1H2,
NR2C2, NR2C2AP, NR2F1, NR2F1-AS1, NR2F2, NR2F2-AS1, NR2F6, NR3C2, NR4A1, NR4A2, NR4A3, NR6A1, NRBP1, NRDC, NREP, NRGN, NRM, NRP1, NRP2, NRXN3, NSA2, NSFL1C, NSL1, NSMAF, NSMCE1,
NSMCE1-DT, NSMCE2, NSMCE4A, NSRP1, NSUN2, NSUN3, NSUN5, NSUN6, NT5C3A, NT5E, NT5M, NTAQ1, NTM-AS3, NTMT1, NTPCR, NUAK1, NUBP1, NUBP2, NUCB1, NUCB2, NUCKS1, NUDCD1, NUDCD3, NUDT1, NUDT12,
NUDT4, NUDT5, NUDT6, NUDT9, NUF2, NUFIP1, NUMA1, NUMBL, NUP107, NUP133, NUP160, NUP205, NUP210L, NUP214, NUP42, NUP50, NUP50-DT, NUP54, NUP58, NUP62, NUP98, NUPR1, NUSAP1, NUTF2, NXF1,
NXN, NXNL2, NYAP1, OARD1, OAS1, OAS3, OAT, OAZ1, OAZ2, OBI1, OBSCN, OCIAD1, ODAD1, ODAD3, ODAD4, ODC1, OGA, OGDH, OGFOD2, OGG1, OGT, OIP5, OIP5-AS1, OLA1, OLFML3,
OLR1, OPA1, OPN1SW, OPN3, OPTN, OR2F2, OR5BC1P, ORC1, ORC2, ORC3, ORC4, ORMDL2, OSBPL10, OSCP1, OSER1, OSER1-DT, OSGEP, OSGIN1, OSMR, OTUB1, OTUB2, OTULIN, OTULIN-DT, OVCA2, OXCT1,
OXR1, OXSM, OXSR1, P2RY2, P3H4, P4HA1, P4HA2, P4HTM, PA2G4, PABPC1, PABPN1, PACC1, PACRGL, PACSIN2, PACSIN3, PAF1, PAFAH1B1, PAFAH1B2, PAFAH2, PAICS, PAIP1, PAIP2, PAK1IP1, PALB2, PALLD,
PAM, PAMR1, PAN2, PANK2, PANX1, PAPLN, PAPOLA, PAPSS2, PAQR4, PARAIL, PARD6A, PARK7, PARL, PARN, PARP11, PARP16, PARP2, PARP4, PARP6, PARVA, PASD1, PASK, PAWR, PAXBP1, PBK,
PBX1, PBX2, PCBP1, PCBP1-AS1, PCBP2, PCBP4, PCDH18, PCDHGA11, PCDHGC3, PCDHGC5, PCGF2, PCID2, PCLAF, PCM1, PCNA, PCNP, PCNX3, PCNX4, PCNX4-DT, PCOLCE, PCSK5, PDAP1, PDCD11, PDCD1LG2, PDCD2,
PDCD4, PDCD7, PDCL3, PDE4D, PDE4DIP, PDE5A, PDE6D, PDE7A, PDE7B, PDE9A, PDF, PDGFC, PDGFRA, PDHB, PDHX, PDIA3, PDIA4, PDK1, PDLIM1, PDLIM2, PDLIM4, PDLIM5, PDLIM7, PDP1, PDPK1
